Organism: Mus musculus
Source: Gene Ontology annotations
Aspect: cellular component
Evidence codes: IEA electronic annotation; ISO sequence orthology; ISS sequence or structural similarity; TAS traceable author statement

Genes annotated directly (2):
- Ahr (aryl-hydrocarbon receptor): is active in, ISS; ISO | part of, TAS PMID:17569696
- Arnt: is active in, ISS; IEA; ISO

GO term: nuclear aryl hydrocarbon receptor complex
An aryl hydrocarbon receptor (AhR) complex found in the nucleus; ; consists of ligand-bound AhR and the aryl hydrocarbon receptor nuclear translocator (ARNT).
Identifier: GO:0034753
Synonyms: nuclear AhR complex; nuclear AHRC
Parent terms: is a aryl hydrocarbon receptor complex; is a nuclear protein-containing complex
